Organism: Mus musculus
Source: miEAA, GO Annotations indirect mature

microRNAs (57):
mmu-miR-105 mmu-miR-125a-3p mmu-miR-129-1-3p mmu-miR-129-2-3p mmu-miR-129-5p mmu-miR-136-5p mmu-miR-150-5p mmu-miR-15a-5p mmu-miR-17-5p mmu-miR-181a-5p mmu-miR-1933-3p mmu-miR-1954 mmu-miR-19b-3p mmu-miR-24-3p mmu-miR-26a-5p mmu-miR-291a-3p mmu-miR-294-3p mmu-miR-295-3p mmu-miR-297a-5p mmu-miR-302a-3p mmu-miR-302b-3p mmu-miR-302d-3p mmu-miR-3064-5p mmu-miR-3071-5p mmu-miR-3085-3p
mmu-miR-3097-3p mmu-miR-30e-5p mmu-miR-3110-5p mmu-miR-323-3p mmu-miR-329-3p mmu-miR-33-5p mmu-miR-340-5p mmu-miR-344g-3p mmu-miR-3473c mmu-miR-3473d mmu-miR-34b-5p mmu-miR-362-3p mmu-miR-362-5p mmu-miR-363-5p mmu-miR-488-3p mmu-miR-5119 mmu-miR-5125 mmu-miR-5127 mmu-miR-669b-5p mmu-miR-669g mmu-miR-674-5p mmu-miR-692 mmu-miR-702-3p mmu-miR-704 mmu-miR-717
mmu-miR-741-3p mmu-miR-743a-3p mmu-miR-743b-3p mmu-miR-7a-5p mmu-miR-7b-5p mmu-miR-877-5p mmu-miR-9-5p

microRNA set: magnesium ion transport (GO:0015693)
